box H/ACA snoRNP assembly
Danio rerio, Gene Ontology annotations

The aggregation, arrangement and bonding together of proteins and a box H/ACA snoRNA to form a box H/ACA small nucleolar ribonucleoprotein (snoRNP) complex.

Identifier: GO:0000493
Synonyms: box H/ACA small nucleolar ribonucleoprotein complex assembly
Parent terms: is a small nucleolar ribonucleoprotein complex assembly
Aspect: biological process
Evidence codes: IBA biological aspect of ancestor; IEA electronic annotation

Genes annotated directly (2):
- naf1 (nuclear assembly factor 1 homolog (S. cerevisiae)): involved in, IEA; IBA
- shq1 (SHQ1, H/ACA ribonucleoprotein assembly factor): involved in, IEA; IBA
